Set: gas
Species: Homo sapiens
Database: Harmonizome dataset GeneRIF Biological Term Annotations
Set type: biological term
Association: gene-biological term associations from literature-supported statements describing functions of genes
Measurement: association by literature curation

Genes (49):
ACE, AKR1B1, ANGPT1, ANGPT2, APOE, BCO1, CAMP, CFB, CFH, CIITA, CXCL9, ESR1, GAST, GLRA1, GLRA2, GSTM1, GSTP1, GSTT1, HBA1, HSP90AA1, ICAM1, IFNG, IFNGR1, IL13, IL15,
IL18BP, IL4, IRF1, MIR34C, MMP1, MMP12, MMP3, MTOR, PAGR1, PLG, PON1, RHAG, SCNN1A, SFTPB, SLC26A4, SST, STAT1, STAT3, TF, TNFRSF8, TNFSF13B, VEGFA, VIM, XRCC1
